Organism: Homo sapiens
Source: Probes & Drugs

Targets (6):
- SENP2 (SUMO specific peptidase 2): biochemical pActivity 5.07
- SENP1 (SUMO specific peptidase 1): biochemical pActivity 4.88
- SENP7 (SUMO specific peptidase 7): biochemical pActivity 5.34
- SUMO1 (small ubiquitin like modifier 1): biochemical pActivity 5.12
- SENP3 (SUMO specific peptidase 3): biochemical pActivity 5.34
- SUMO2 (small ubiquitin like modifier 2): biochemical pActivity 5.12

Compound: SPI-05
